Gene set: protein depolymerization (GO:0051261)
Species: Danio rerio
Database: FishEnrichr library GO Biological Process 2018
Set type: genes annotated to a Gene Ontology biological process

Genes (18):
- katnb1 (katanin regulatory subunit B1)
- kif18a (kinesin family member 18A)
- mical1 (microtubule associated monooxygenase, calponin and LIM domain containing 1)
- mical2b (microtubule associated monooxygenase, calponin and LIM domain containing 2b)
- mical3a (microtubule associated monooxygenase, calponin and LIM domain containing 3a)
- mical3b (microtubule associated monooxygenase, calponin and LIM domain containing 3b)
- stmn1a (stathmin 1a)
- stmn1b (stathmin 1b)
- stmn2a (stathmin 2a)
- stmn2b (stathmin 2b)
- stmn3 (stathmin-like 3)
- stmn4 (stathmin-like 4)
- stmn4l (stathmin-like 4, like)
- stmnd1 (stathmin domain containing 1)
- twf1b (twinfilin actin-binding protein 1b)
- twf2 (twinfilin actin binding protein 2)
- twf2b (twinfilin actin-binding protein 2b)
- wdr1 (WD repeat domain 1)
